# sperm cytoplasmic droplet

Organism: Homo sapiens
Source: Harmonizome dataset GO Cellular Component Annotations 2015
Set type: cellular component

A small amount of cytoplasm surrounded by a cell membrane that is generally retained in spermatozoa after spermiogenesis, when the majority of the cytoplasm is phagocytosed by Sertoli cells to produce residual bodies. Initially, the droplet is located at the neck just behind the head of an elongated spermatid. During epididymal transit, the cytoplasmic droplet migrates caudally to the annulus at the end of the midpiece; the exact position and time varies by species. The cytoplasmic droplet consists of lipids, lipoproteins, RNAs, a variety of hydrolytic enzymes, receptors, ion channels, and Golgi-derived vesicles. The droplet may be involved in regulatory volume loss (RVD) at ejaculation, and in most species, though not in humans, the cytoplasmic droplet is lost at ejaculation. Note that the cytoplasmic droplet is distinct from excessive residual cytoplasm that sometimes remains in epididymal spermatozoa, particularly when spermiogenesis has been disrupted. (Gene Ontology, GO_0097598)

Genes (1):
IFT172

Link: http://amigo.geneontology.org/amigo/term/GO:0097598
